# Hidradenitis suppurativa familial

Organism: Homo sapiens
Source: Enrichr library Rare Diseases AutoRIF Gene Lists
Set type: genes associated with a disease
Resource: https://amp.pharm.mssm.edu/geneshot/

Genes (51):
NLRP12, PAM, ANG, APH1A, PSEN2, PSEN1, PSENEN, STAT3, POLI, CAPS2, TYK2, CAST, IDH2, IL17C, CRP, KRT5, FBLN1, NCSTN, TET1, APP, POGLUT1, TRAF5, CFP, BAD, STRAP,
CD46, S100A9, TNF, ACD, ADAMTS2, CASP1, PIP, PSTPIP1, POFUT1, MEFV, WNK1, S100A8, NEUROG1, NLRP3, HP, DEFB4A, CCK, IDH1, TIRAP, BUB1B, REN, TET2, TET3, APH1B, CAPS,
CRB2
